Organism: Homo sapiens
Source: Probes & Drugs

Targets (5):
- AURKA (aurora kinase A): inhibitor; biochemical pActivity 6.3
- AURKB (aurora kinase B): inhibitor; biochemical pActivity 6.31
- CDC42 (cell division cycle 42): inhibitor; biochemical pActivity 5.91
- GSK3A (glycogen synthase kinase 3 alpha): inhibitor; biochemical pActivity 7.05
- GSK3B (glycogen synthase kinase 3 beta): inhibitor; biochemical pActivity 6.84

Compound: RO0275062-000
